Organism: Mus musculus
Source: MSigDB 2026.2.Mm, GO cellular component

Members (7):
Ctag2l1, Ctag2l2, Gon7, Lage3, Osgep, Tprkb, Trp53rkb

Gene list: GOCC_EKC_KEOPS_COMPLEX
EKC/KEOPS complex
Exact source: GO:0000408
